# hlh-4 (Helix-loop-helix protein 4)

Organism: Caenorhabditis elegans
Source: TFLink, small- and large-scale evidence

Targets (7):
srab-8, srz-11, mog-4, sre-27, sre-41, sri-7, sre-42
